Organism: Homo sapiens
Source: Enrichr library MAGNET 2023
Set type: genes differentially expressed in disease samples or models against controls
Resource: https://magnet-winterlab.herokuapp.com/

Genes (87):
FN1 THBS1 CMAHP RGS18 ZBTB16 APOC2 MSR1 HPSE WNT2 AQP9 PF4 NEDD4 RP1 BCAM FLNB FGFR1 CCL24 CGNL1 HGD GAS7 EDNRB ITGB7 ALOX15 RARB ALDH1A2
LTBP1 LBP CLEC4D EDIL3 CALML4 CD93 ARG1 IFITM2 OLFML2B GBE1 RAI14 HDC ECM1 EFNB2 EFCAB5 PRG4 S1PR5 F5 ACACA ICAM2 SERPINB10 ABCA6 F13A1 EGLN3 PAM
HAL STARD13 C4B XDH EMILIN2 LRG1 KLF9 ST8SIA6 SELL ADAM8 S100A4 CD34 SESTD1 FABP7 ATP2A3 SELP GARNL3 FAM20C FAM20A PADI4 GPRC5B C4A SERPINB8 HP PRTN3
GATA6 GYPC MFSD6 MST1R VSIG4 SAA3P SLC44A1 S100A6 ATP1A3 TGFB2 LAMA3 CXCL13

Gene list: Peritoneal 3 Gautier Et Al. 2012
